# RAX

Organism: Homo sapiens
Source: Harmonizome dataset JASPAR Predicted Human Transcription Factor Targets 2025
Set type: transcription factor
Association: target gene-transcription factor associations predicted using known transcription factor binding site motifs
Measurement: association by computational motif search

retina and anterior neural fold homeobox. This gene encodes a homeobox-containing transcription factor that functions in eye development. The gene is expressed early in the eye primordia, and is required for retinal cell fate determination and also regulates stem cell proliferation. Mutations in this gene have been reported in patients with defects in ocular development, including microphthalmia, anophthalmia, and coloboma.[provided by RefSeq, Oct 2009] (NCBI Entrez Gene Database, 30062)

Genes (2500):
AKAP17A H4C15 H3C7 CST8 MSR1 DLC1 GYPE OPN1MW3 PRR23D2 AKR1C1 OR8H2 TUSC3 SLC38A1 TAAR8 ZRANB1 CD163 MMP12 OR4C6 POSTN SLC5A12 BUB1B-PAK6 OMD OR8U1 ARTN ITGA10
PP2D1 CD200R1 GPR21 ABCA10 OR8H3 TSPAN19 LRRIQ1 FABP9 PCDHB14 OR8G1 OR52N4 TRIM49D2 DDI2 PFDN4 CCDC172 ASB4 PLN LRRC37A3 SPMIP7 H2BC4 YY2 OR4K17 EVI5 HTR3E OR9K2
SLC13A1 FCRLB OR6C6 PSMA7 PCDHGA9 CREB5 DUSP28 OR4K14 MEF2C CLRN3 LURAP1L CFI KLB OR5T3 OR2G6 PTPRQ CTR9 ADH7 TMEM212 HEPACAM2 CRB1 RGS18 DNM3 OR4S2 OR10AG1
OR2M3 SOSTDC1 OR2L3 CRYGS CYLC1 DTD1 TENT2 MOCS2 PRAMEF26 ARHGEF33 API5 ZFAND2B OR2L5 GMNC IGSF5 SLC25A46 UBA3 PDK4 ETFRF1 PRPSAP2 OR5D16 KIAA0408 TMPRSS11B FABP2 OR52A1
CYP7A1 TRIP4 PCLAF MRPL48 IBSP FGF12 FASLG SNX2 AFF1 GNAO1 OR6C3 ZNF620 ZNF619 ASMT SPTA1 DCAF8L2 ZC3HAV1 LRRC70 TRIM64 SMARCAD1 SLCO1B3 UBE2E3 IL5 NLRP4 PRR27
CSN1S1 RNLS COBLL1 S1PR1 OR2L2 DSCAM SCN3A TMEM156 PM20D1 OR5AL1 GSTA5 PCYOX1 RAP1B TOX4 OR4Q3 OR10G8 CEPT1 SNX24 OR5AS1 TVP23C-CDRT4 SPATA7 COL28A1 ODAM ZNF784 ZNF585A
NPVF CD200R1L KLRF1 GYPB CWC27 FAM240B OR4M2B OR8H1 TRIM6-TRIM34 ZNF664 SCML4 ABCA6 LRIT3 CARD18 FOLR2 IGIP COPS2 DOT1L ZNF117 ERV3-1 RGS1 IFNE TAX1BP1 KIF2B RBM33-DT
OR4N2 EIF4EBP2 PDE8B ASB11 DNAI7 EPYC WFDC11 PCDHA6 TSPAN6 RNASE9 OR7C2 CLDN12 OR4K2 CYLC2 LRRC69 OR4L1 GPRC6A IQCJ HECA CUBN OR5L2 ASB14 LIPI OR8J3 PITRM1
GPHRA AICDA HEPH PTHLH OR5D18 TMEM209 TMED7-TICAM2 SUCNR1 DYDC2 TFEC DEFB112 VWA2 FUNDC2 PMEL IMMP1L PLCL2 OR5M3 CHGA TECTB ANKUB1 ZNF681 KLRC2 OR13G1 MARCHF2 PXDNL
FUT5 TM4SF20 FIBIN NECTIN3 CTSV COL5A2 TRIM48 TMEM17 DYNC2H1 TMPRSS11A ABCA9 DMAC1 LHX8 RXFP2 SPATA6L MYRFL PCDHGA10 ALG13 CEACAM21 PCDHA3 NOX3 GPA33 DUXB PCDHGA7 OR8I2
OR2A25 PRDM9 TMEM39B OR6F1 AGFG2 SHOC2 EBAG9 OR5P3 SNCAIP ZBTB33 PTPN22 TUBD1 TMPRSS11E TLR1 TLR6 MRPS30 ALG10B CD83 OR8D1 MGAT4C CTLA4 CLCA4 DSPP PCDHB15 DYRK1A
RNASEL TARP GLRA2 FPR1 CPHXL FAM47B SPNS1 PNKD OR5T2 SULT1C4 OR1L8 UTP20 PCDHGA12 PPIP5K2 AP1AR KRT222 OR5J2 PNLIP ZNF486 SCG2 PPP1R10 OOSP4A ZNF614 FAM153A MYL1
TUBAL3 NUDT4B SLC25A31 OR2K2 TTC8 CD2 PRR20E GPR141 ENTHD1 FAABTP TRAFD1 TMPRSS11F ICE1 KLHL41 OR2L13 SPATA9 HYAL4 NDEL1 CPA5 FNDC7 TAS2R10 RFPL4AL1 RFPL4A PMF1-BGLAP NIPSNAP3A
GOLGA8N SPRYD4 ETNK1 OR10K1 ZMPSTE24 PSKH2 IL9 OR5K3 GNL3 COL14A1 IGSF6 GLRX2 ADAM20 XPOT PM20D2 WDR41 HTR3B STRIT1 OR1Q1 DDX60L SCYL2 MIPEP RRH GLMN SLCO1B1
OR4K5 OCLN CATSPERB UBN2 SULT1E1 GFRA1 CAPN7 PGC CCDC152 GABRA1 OR10K2 FYCO1 TRAPPC3L SUPT20HL1 DTNA STX19 CMC2 OR4Q2 SPDYE8 SLC18A1 CCDC7 KRTAP21-2 OR2T12 OR13A1 PIK3C2G
OR10G4 DEFB105A ZNF417 CTAGE8 AGR3 HTR4 ANGPTL3 OR10A3 KRTAP22-2 CSGALNACT2 SELENOI EHHADH GALNTL6 CDC42SE2 CXCL8 PCDHB12 MLPH MALRD1 SCHIP1 OR1L4 PRKG2 IL36RN VLDLR DCBLD1 CSNK2A2IP
TRPM8 FAM240A ROS1 PCDHA11 HESX1 DEFB114 CENPF EYS SPRY1 RBM14-RBM4 GJE1 MSRB3 CRYAB VPS72 C6orf89 GNAT3 OR4F17 TRAK2 DGKB ARHGEF18 EPC1 CCNB1IP1 ZNF596 SOCS4 SPRR2E
DACT1 RIC8B HSFY1 POLR3B CYSLTR1 APOH SLITRK6 ANKRD30B KLRK1 ITFG1 LACTB2 ANXA10 ZNF728 KCTD6 ZCCHC8 OR6N1 NYAP2 TSLIG3B GABRG1 SUCO CORT CABLES1 OPN3 SLC35F4 XIRP2
EBLN2 CCR2 OR6C68 SLC16A7 OR2A14 CMTR1 OR2M2 ABCB5 OR4P4 TNKS NUBP2 OR52J3 ASB15 FKBP14 HMSD DMAP1 OR5H6 CPA4 CPAMD8 ANKRD44 OR4C11 SLC26A3 PEX7 ATXN7L3B SAMSN1
OTP TCEAL4 SPINK6 FFAR2 IDS BMX B3GNT5 EFCAB5 MORC1 OR5K4 BBS12 ATP6V0A4 TAS2R13 BPNT1 SERTAD4 OR6C74 PDHX OXSM UFM1 ZNF212 OR5K2 GCG TMLHE GIN1 CADPS2
ZNF595 PCDHGA5 OR5D14 ACBD7 AGTR2 FCER1A MPZL3 OR4K1 TRPS1 TOR1AIP1 DNAJC12 MAT2B SLF1 CXCL13 ARL14EP ARHGAP11B STS OR4F15 PSKH1 NTMT2 SNX31 IARS1 RASGRP3 SLC23A1 CFH
IMPG2 WFDC13 GDF5 COPS5 GEMIN2 CCDC38 YOD1 SLC7A13 LPL RUNX2 DNAL1 GASK1B GALNT3 LPGAT1 SFRP4 OR4K13 GLIS3 PRKG1 PPFIBP1 OR4D1 IPO5 NEUROD6 KCNH7 LRRC17 SPINK5
ZMYM4 LRTM3 OR2F1 ADAMDEC1 GPR171 C8A S100Z FERRY3 MGME1 PIK3CG PTBP2 OLR1 LRP12 ASB18 TP63 PCDHB9 ZNF532 LAMP5 PIF1 NPR1 ELMOD1 SLC15A5 ZBBX ABCB1 GMNN
KRT24 DTHD1 SRI CPNE2 WDR76 MFAP1 RRAGB LRRC19 UGT3A1 OR5AR1 RSPH4A DLGAP5 ARHGEF26 CXXC4 MYH15 TRPC1 NAPG PSMC2 AGXT INVS DLX1 IL15 GRIA1 GJA8 SLC9A4
FMO4 DEFB130A SSU72L6 ACY1 OR5I1 GYS2 CCNG1 LEKR1 MYPN SALL4 OR8S1 LRRN3 CR2 CNTNAP2 L3MBTL1 DEFB119 NME9 OR6Y1 PCDHA10 ZNF536 RIPOR1 OR10Z1 CEP290 PTPRC YAP1
RTL8C SLCO1B3-SLCO1B7 SCPPPQ1 ELP4 KLHL15 DAPK1 PLGLB1 LCOR OR1A2 PPP1R9B ANO5 RADX H2AC11 SBDS MANEA DIRAS3 OR6C65 NXPE1 NUDT19 CYTIP EVI2B EMB COPS3 MAB21L2 OR8K1
CENPW DPYD OR11H7 ZNF444 OR2T10 OR51F1 ADAM28 SPINT4 FAM110A PPARG OR4N5 OR56B2 DEFB126 IQCF1 PSMB1 PAGE5 PFKM OR9Q2 ZFP69 ZNF292 FCGR1A BCAP29 OR2J1 CHURC1-FNTB RNF125
PCDHGB7 BCAS4 CLEC2D OR10A7 CFHR3 OOSP1 OSTN IGSF23 SMIM30 FKTN HLA-DMB DEFB107B BPIFC TMEM126A CCR8 INSL5 SLC2A2 OR5T1 MANBAL A1CF GOLGA1 TRPA1 OR4C45 SUGCT AGBL5
HTN3 STRADB MS4A1 PLCL1 PROSER2 OR56B4 NUDT15 ZNF280A VN1R1 CEP128 CARD8 KCTD4 CTNNB1 CSTL1 B3GLCT OPRPN ZPBP GPC6 SPIRE2 PAFAH1B1 MSANTD3-TMEFF1 AMY2B GLIPR1L1 VDAC3 YJU2B
KRTAP19-4 OR5M1 TRIM51 DPH2 NACA GAR1 TRIM24 CSTF3 NLRP11 PRAMEF6 SPINK13 GPR52 SACK1B VN1R5 PCNX4 EPB41L1 OR6C76 ZNG1B SORBS3 PRKDC ZNF789 CCDC54 TYRO3 CNDP2 TDO2
OR2B11 SGK3 PBOV1 FETUB ENAM RBBP6 COL4A2 SLAMF7 SLC11A2 TNPO1 PKD2L2 A4GNT HAO1 PHF24 CHRFAM7A ZNF518A OR2B2 WASF2 PRPS1L1 TEKT3 KRTAP19-8 ELMOD2 TSHR CASP8 LIX1
EIF2S3B MGA ACSM4 BCAS2 CD101 SMTN SGCG FAM216A MRO SERF1A SERF1B GIMAP2 GLYAT TPBG TRIM13 KLRC1 FIGN ATP12A OR2D3 VSIG2 BRIP1 RIPPLY2 APPL1 DRAM2 SLC22A10
OR4N4 PRKCH ZCCHC13 UTS2 OR52E1 USP43 OR2T8 OR4N4C CHD1L MTMR9 CLVS2 PCDHA9 AASDHPPT ZNF677 FBN2 FAM24A CFHR4 BEST3 PAPOLG H4C7 ACAD10 GSTA1 GSTA2 MC2R CLPSL1
MARS2 ANTXR2 CLDN34 OR4C16 TTC12 TARS2 NSUN7 SENP8 ZNF90 RNF212B SPTAN1 RNF128 ANKFN1 NXNL2 LRRC31 HFM1 TMEM191B TGIF2LX PTX3 CLDN10 CDRT4 MROH9 SLC22A9 OAS1 COG3
FBXO16 HLA-A FANCG SLC7A9 CTAGE15 KCNK2 PCED1B SLC40A1 MGST1 TSACC MPZ XKR9 NCF1 OR4K15 GJA9 FAR1 TEK ARL14EPL NBDY CUZD1 TFAM ZNF766 NMS CUL4B MIER3
GTF2IRD2B RSPH14 CDY1 CDY2A TMPRSS4 MSANTD3 ZNF112 OR2T33 PCDHGA1 TAF2 PCDHGA11 SDC2 JCHAIN GABRA2 CRISP3 OR6C70 MICAL1 CCR6 SLC9A9 TRIM39 KDM1A NTS TEX46 ZNF396 G6PC2
STXBP3 RARS2 ORC3 OR2A42 INPP4A SERPINI2 ANKEF1 LRRD1 BICRAL PPIG C8B BMPER MUC15 NFAT5 OR10G7 OR13D1 TMEM63B CACNA1D ATP11C LIPK OR51M1 SSU72L5 ARID1B CASQ1 SAP30BP
RFTN2 RECQL5 LYZL1 PBDC1 SERPINE3 RBL2 ST6GALNAC5 PALS2 NEIL1 PKIG ZC2HC1B MYCT1 OR5K1 OR5B12 SWT1 ZNF221 EFCAB9 VCAM1 TDRD3 NOL6 OR51B6 SMR3B NPL RPL14 PLPPR2
SERPINB3 GLB1L3 SMAD1 PCDHGB2 PLA2G4A OSBPL10 ESM1 VSIG1 COMMD4 SPRR2A DPP6 RIPK4 MBD3L2B ARL4A MT2A FGF13 SLC25A27 QRSL1 C1D RTN4IP1 CRISP1 CYP39A1 SELE USO1 ANKRD33
OR2B3 SRBD1 RAB33B LSM8 GNE FBXO40 CPA2 KLF5 ARHGEF9 ANKRD1 ST18 NDST4 LCE1C OR5H1 ACMSD GPSM2 ARHGAP11A-SCG5 OR14L1 LHX2 KIAA1586 CDH19 CT83 STIM1 WDR3 BTK
RPL36A ITGBL1 VAPB CD84 LACTB GRIK5 TRIM64C ADPRH KGD4 XRCC5 FBF1 ZFP42 SLC7A8 PSEN2 NEUROD4 TET2 MAP3K4 CHL1 LCLAT1 CD6 MRS2 OR8G5 SFI1 OTX2 RAB2B
VTI1A ACSM3 ZNF716 DGUOK MMP1 PGAP1 LDLR OR11H6 TLX3 TMEM139 GPATCH2L RPS24 FNIP1 ZNF679 TMPRSS12 ANGPTL5 MYH13 TERB2 BCL2 AKR1C2 EXO1 OR6C1 RAD17 SHD ZNF735
FCGR2A LNC-LBCS NR3C1 NLGN4Y OR5AN1 CNTNAP4 MAGOHB HLA-DQB2 ZNF519 RASSF6 TBL1X MTR NKAPD1 ZMAT4 FAM47E-STBD1 TMEM225B CACNG8 KRTAP2-2 HFE DCN EED RBMXL2 ZNF670 SAYSD1 THEMIS
RNF133 TM4SF4 UGT1A5 BAZ1A MRPL58 TRIM51G TDRKH RTTN ACSS3 CERKL HDAC1 OR1B1 MACC1 CDC73 ERMP1 SNRPN IDO2 GZMH OPN5 AP5M1 MYH1 MYH4 EIF4H BRD3OS SRD5A3
LGALS9C PAG1 SLC16A9 CD1E LRRTM3 RB1CC1 IL38 ITGAV STARD3NL OR14J1 NDNF MPV17L TRIM22 FRMPD4 VANGL2 CLEC17A FAM204A DCD NFATC4 PCDHGA3 ERMN DEFB110 GRWD1 NUDCD1 TMEM176B
COL4A6 COL4A5 TAS2R9 GOLGA8T GOLGA8H GOLGA8J OR5L1 NDUFA8 NBPF19 CDKL4 IGBP1 BPIFA1 KCNJ13 RERGL MAVS SETD1B KRTAP4-4 SLC22A7 ITIH2 TRPC6 OR10C1 DDIAS SLC25A38 ZIM3 SEC11C
FUT9 ZNF737 SLC38A11 THSD1 HNRNPA1L2 OR6M1 OSBPL9 PDCD2L IL12RB2 CCDC81 OR6C2 CTNNBL1 CFC1 PROC VDAC2 ANO3 MYH8 YPEL2 C3AR1 FLACC1 WASH8P TCP11X2 OR8B12 NBPF4 SZT2
MED8 HIGD1B TLR8 PCBP2 GLIPR1L2 RRM2 SMR3A SPATA31E1 THADA PALMD FLG2 IL34 EI24 OTOL1 MAGED2 HECTD2 ADAD1 ASPN BLK CD163L1 FGL1 CCDC116 SIN3A CXCL11 DMXL1
CASP10 NPIPB11 PBRM1 POU2F1 MRNIP ASDURF DEFB130B SIDT1 DMRTB1 CTSS RPTN SMIM19 DCTN6 VWA8 TCEANC ALAS2 PUS3 AGPAT4 CEP41 RNASE3 RNASE2 SNTG1 TMC1 CRY2 ARSF
PCDHB3 TIPARP MEP1A PRRG4 OR4F6 SLC48A1 TMPRSS3 GORAB MAGEB17 PPP1R36 FOXN3 LSM6 JAK2 OR10G3 PLXNA4 OVCH2 CD40LG HINT3 RBBP5 SYK WDCP ITPRID1 SPATA13 ILDR2 TDRD15
ATP6V0A1 MAEL SLITRK1 THEM4 IFNG CTIF GTPBP1 PDE7B SLC35G1 CLEC3B MS4A3 HRNR SEC23B IL31RA MRPL9 DEPTOR KIFAP3 SMU1 GLRB LYG2 LYRM7 TUT7 ETFBKMT CMKLR2 PAMR1
LDHD GRAMD2B CHCHD2 TAAR9 MAPRE2 ZNF124 AGAP4 DDHD2 LMNB1 CLPSL2 APOL3 ZFP30 KRTAP4-2 FAM110B CRIPT RGPD1 OR2J3 MAGEB16 PPP3R1 SUCLA2 GRXCR1 SPDYE18 PYDC5 VEGFD CDADC1
HMBS PLEKHF2 TRAPPC8 EPGN IL13 ATAD1 RNASE12 PRAMEF11 ZNF546 ZBTB35 MRPL47 CLK4 DEFB113 PIN4 LIMK1 SCAP CHD7 OR51L1 CA13 HAUS6 FANCD2 LMO7 PCDHB4 ADAM32 OR52H1
UPK3B LDHA OR11A1 ZNF687 HTR3A ZNF608 GPR32 DPY19L4 HAO2 MRE11 GARS1 GPR149 PLA1A PCDHGA6 HSD17B3 BNIP3L RASSF8 ZNF43 NPM1 USP20 PLAUR MECP2 CCDC18 TRIM60 OTOR
PHF3 PRCP TMEM52B FGF7 TCHHL1 CCDC141 ADO BPHL SLC35A3 PHOX2B PDK2 GOLGA8B WIF1 KDM2B IL20RB CMC4 FAM174B KMO KCTD3 TNMD ZNF93 EYA4 TNIP3 MEF2B DET1
IL17RD TNFSF15 PPARD RFK BTN3A2 LDHB ACOT1 PCDHA4 OR51B2 SP140 UBLCP1 SEMA3A OR2L8 RFXANK CCDC66 GBP2 CEP162 CD2AP MTRES1 PLAAT2 BORCS8-MEF2B SPATA18 EPHA3 FGB ABHD5
BAAT PIBF1 ZNF14 ST3GAL6 EDARADD TIA1 FDXACB1 SKA3 IL26 SERPINB8 ERVV-1 SMIM18 SSR3 ARL2BP NPAT PCDHGB5 PCDHGB4 HTR2A KIAA0825 PSMA4 MEST JAM3 KRTAP13-4 BSPRY TAS2R16
ZNF554 SDCBP OR2W1 MYOM2 SNX7 DLAT TUBB6 ATG10 FDX1 SLC26A2 IPO11 LRGUK TAS2R7 GDA DNASE2B POP5 MRPS35 MFSD1 BMP10 PPP4R3C CENPVL1 ZNF892 TRIML2 GRPR CEP164
PHB1 VPS13A IQCJ-SCHIP1 UGT2B10 NOX1 TRDMT1 SMC4 VPS26A OR13C5 NME4 MYH10 HLA-B SLC38A9 EHF ZNF2 GLYATL3 GULP1 CLEC7A MED23 PPP1R12B SERPINC1 POLR1B GIMD1 ICOS SEC24C
COX15 CCZ1B TBR1 PCDHGB3 OR51A7 TMPRSS11D NEO1 PCDHA5 KRTAP6-2 NPIPB6 ZNF705A AK5 MIX23 CFAP73 F13B CFAP91 MGP LRRK2 OAZ3 SCFD1 CTNNA3 FER WNT5B ABRACL DPPA4
TRIM43 WDTC1 PRRG2 KRTAP15-1 OR9G9 GET1 ALKAL2 POC5 ZBTB8A SULT1C3 TCEAL2 CPLX4 ERC2 CRISP2 RALGPS2 PYROXD1 DORIP1 MKRN2OS EXOSC10 CDPF1 NUP155 FUZ GLT6D1 RPP14 ZNF66
PIAS2 LPA TPH2 PPP1R7 TSFM MOGAT1 PPP2R3B TMEM71 RPUSD3 SPRR1A MITD1 OR2W3 VAMP7 FABP4 HADHB RUNDC3B SLC35G6 RPL11 MYH14 MRPL30 RDH8 COL3A1 PRRC2A FZR1 HTD2
GALNTL5 SLCO1A2 ARG2 RAD51B AS3MT OR51F2 HLA-E PLA2G1B PRDX1 MMRN1 SCIN BFSP1 CRYGA PLK4 CTHRC1 NELL2 KLRC3 SACS AKR1E2 CFTR DSTN DNAAF4 CCDC200 OOSP4B OR1S1
MMAB SLC38A3 OR4D6 HNRNPA3 ZC3H12D PCDHA13 RMDN1 CNGB3 RPS23 CLEC4G KLHL7 FEZF1 ZNF676 FAM47C FZD9 LPAR6 GAP43 NRXN1 PLEKHM2 MLNR PKN1 PLSCR4 UNC45A GPR22 DDR1
LARS2 MCM4 SGPP2 TGIF2LY CPNE3 PRMT1 MTDH RAB9B RBM11 SRR ZNF99 COL10A1 GAPVD1 UGT2A3 UGT2A2 ARHGAP5 SETDB2 SAA4 GPR82 CLVS1 ATP6V1G2 LYPLAL1 LMNTD1 OR2T5 SMIM40
TPD52L3 TRMU RNF220 RFC3 OR51Q1 ATP6V0D2 ZNF821 SLCO1C1 AP3S2 CPSF4 BRSK1 SELENOP RTL9 CHMP7 CCDC175 RAB27B LRAT AEN HOXA6 GPR65 DNPEP LMOD3 KCTD20 POU1F1 PRAMEF10
DYNC2LI1 PNN CNPY4 DNAJB13 HVCN1 RPA4 TAF6 GLTPD2 C4BPB OR5AC2 ANXA1 LANCL1 OR4M1 AMPD2 ZNF483 SPAG1 RAD52 MYO16 NPIPA5 MROH2B KNSTRN FAM221A SEPSECS PPP1R9A DEFB103A
TMEM144 PYDC2 LCA5 VIM RGS21 NPIPB7 REXO5 IHO1 H2AC7 OR52P1 NSRP1 PRKAR2A PHACTR1 PPFIA4 MOB4 PGR OSGEPL1 FSHB TTC14 HTN1 KDM4D PRAMEF14 COPS7A ATP2C1 DUSP21
DEFB116 GPAM FZD6 OR56B1 RHAG NOL11 CCDC82 OR56A5 STK35 CWC15 TGFBR2 DTX3L MED7 PKD1L3 VPS45 CDK7 UBTFL1 SRPK2 PRAMEF13 SPICP3 PLAC8 WDR7 ANKAR PRPF18 FGG
NXF3 ANK2 OR6N2 GSDMC ZNF304 OR2T35 TMEM252 KRTAP3-1 ANKDD1B PDHA2 ARL13A MRPL19 CCL15 OR52K1 TRIM58 SNURF NOX5 KLHL5 GPR15 RBMXL3 TRIM23 DNAJC21 ADGRF4 GLRX NCAPG
SMG8 LOXL1 MYRIP MMP26 OR4C15 ATF6 OR12D2 GIMAP4 IPCEF1 PCDHB8 SLMAP MALSU1 CCDC126 GTF2E1 FRMD4A TNNC1 H2AC25 NGLY1 IFI44 SERPINB13 HBE1 ANXA3 SLC10A5 OR51B5 HBG2
RPS6KB1 ARHGAP24 PRNP MRRF OR4C3 DDX11 DEFB109B OR52N5 CHCHD5 SLC19A1 TCAF1 CASQ2 CRNKL1 TCERG1 ERCC6L OR10A4 ABCC2 RNF20 HEY2 RXYLT1 PGAP4 MIURF FCER1G OR8J2 ZNF843
TAS2R20 OR5W2 NREP POLR3G RBCK1 TBC1D19 LYG1 CNTF PCTP AGO3 PHYHD1 LDLRAD4 ATP6V1C1 TAS2R40 PPP6R3 AMPD1 GRM3 RAD50 KIF24 COPG1 PPT2 FAM3C TMEM248 LIPH RERG
PPP2R1A CCDC125 ZNF460 SOAT2 OR4A5 H2AL3 KLHL14 RGS3 OR5B3 SMIM10 OTUB2 KLHL6 TXNIP CCM2 ADGRF5 ARMCX1 KIF14 CLEC2A CENPQ ZNF354A FRRS1 NR2C2 WASF3 LMO2 ERVK3-1
ANKRD22 GLCCI1 RNF10 CAMK4 NDRG1 PTTG2 OXR1 IFNL2 GJD3 MRPL37 ADPRM SOCS2 HTR3C TMEM192 IRAG2 MAP3K20 MMUT SPATA31H1 ALDH3A2 NCOA7 WWP2 SLC4A4 RPS20 PLGRKT OR11G2
LRRC39 ARL4D NLRP1 SERHL2 LUC7L2 TMEM176A BTN1A1 CLEC12A IFNA1 ING3 MNAT1 MYOF SEC62 ITGAL CYP27A1 RAB40A IGFBP5 CPE PDCD2 SLC34A2 MICU2 OIT3 CDK15 NXT2 HSD3B1
POLR2G ID3 PHLDB1 LIFR MARCHF7 G6PC1 DEUP1 FMNL1-AS1 NOBOX NRP2 COPS6 PCM1 PKIB SERINC1 HAVCR1 NUTM1 OR14C36 MMP3 NABP1 SPAG6 SEC24D TNFAIP6 PAX3 LMO3 OR11H1
PIGT REG3G PIK3C3 NOP10 CSF1 CCND1 LAMA4 BCO2 OR11H12 FPGT-TNNI3K CYP2C8 FRG2C WASHC4 SSU72L3 REDIC1 H2BN1 ZC3H11B SYNDIG1 NDRG4 PCP4L1 EEIG2 RRP1B OR5H15 ULK1 OR51V1
FDCSP ARMCX3 CYP3A43 METTL18 SPX MMP27 KIF5A OR10H2 SPATA31F3 GHITM CR1L CSRNP3 COX6A1 PDXDC1 TAS2R50 CCL20 MRPL39 CHAF1A PFKFB3 ZFAND6 COQ7 DCUN1D4 CD1C CFHR2 CFHR1
DMTF1 RHOBTB3 DDX18 SLC35A5 SOAT1 NUP35 ETAA1 SBSPON REG1A TPD52L1 MNDA OR4D5 KCMF1 CAMLG STAMBP APELA OR5H14 TMCC2 VWC2L SSPN ACAD9 SGCD MSI2 DEFB106B VTA1
AKAP7 TAS2R30 OR5H2 CP TIMD4 C1GALT1 TGIF2 H1-4 ACOD1 OR5A1 DSG2 RPL36A-HNRNPH2 ARMC8 SOS1 ZCWPW2 GARIN1B KDM4F BCL2A1 ADAM18 LRRC9 BPY2C PAGE4 CYSLTR2 OR5B17 CD226
EXOC3 TMC3 CHD3 DPPA3 EEF1E1 KDM3A PPM1A ARMH2 HDGF IGF1 RORB TXNDC8 RPS3 RIDA HNRNPCL4 TSPAN13 IFI35 ZNF674 BDNF FTCDNL1 DBR1 POLN APBB2 GLRX5 PIH1D2
EFCAB3 ZNF708 FBXO38 PRSS56 SLC24A4 GEMIN8 ZFP37 RAVER2 HAUS3 CA1 HSD3B2 PCDHB6 SEMA4B SEPTIN14 RARS1 CDC42EP3 ERCC1 POLR3F RPL4 WFDC10A IQCB1 LUZP2 REPIN1 SPINK14 GUCY2D
DUSP12 CASP1 KRT23 UGT1A3 GPR87 NEBL MTFP1 ZFHX4 FANCC SCO1 UNCX OR9I1 LPAR4 OR2AP1 MFN1 GNG11 PCGF6 METTL2B IFNAR1 NKAPL APOOL SAMD9L FOXC2 GRID2 GSDMB
INSL4 AZIN1 RMND1 ZC3HC1 SMAD5 CAV1 UGT3A2 SMNDC1 EXOSC2 CCDC28A DNAJB6 SRPRB RPL38 ZNF718 OR2J2 MRPL50 DDX42 RHOF ACR PTPRM APOBEC1 PLCB1 PELI2 FLAD1 COQ8B
OR9H1 DCPH1 KRTAP2-3 PTPMT1 MACROD2 SYT1 KLHL10 ALDH1B1 COX7A2L ROCK2 HSD17B2 PAGE2 HOOK3 PRAMEF12 ZMIZ2 OR10R2 CXCR2 OR9A2 RPGRIP1L PREX2 SUPT20H NEK4 KRTAP21-3 TM9SF4 KPNA2
ZKSCAN1 NOP56 USP30 ARGFX TMPRSS15 CHP2 XPR1 SS18L2 NEUROD1 MRGPRX3 ACADM KRTAP4-9 MPP2 BMP4 TRIM42 TRDN AOX1 DIMT1 PRODH NDUFA9 FCRL5 SNX1 GJA10 NME5 TMEM244
PRODH2 UGT1A4 ZEB2 AIG1 SEZ6 OR8A1 ST13 LY86 AKAP3 ANGPT2 NT5C3A KRTAP23-1 RABEPK ZNF770 OR6K3 OR6K6 TMEM41A CNGA3 SERPINA7 SHROOM3 OR2T6 UFL1 TRPC7 STATH BORCS7
CIAO2A CCDC196 TMEM272 H3C13 ITGA1 LEUTX PELO MARVELD2 RPL37 DGKH PGBD2 PRL GPR137B COQ10B GZMK LDB2 TMEM165 SMPD2 OR4A47 ASXL3 CHIC1 FANCL BROX RMDN2 DENND1C
ALMS1 CDKN3 XRRA1 GABRR2 PCMT1 FATE1 NANS PMEPA1 PLGLB2 FSTL5 UQCRH GABRG2 TTC36 IL33 POLM DHRS9 NMUR2 CLCN5 MPG FAM216B DDX27 GNAS TPX2 ELK4 FGFR4
BRINP2 CYLD AMTN SCARB1 TTC39C DHDH IL22RA2 CUTC LCE1F ENPP3 MBNL1 MS4A6E TAS2R39 CLTC PTP4A1 S100G TMEM178A HIVEP2 MCM3AP ABCC10 RBL1 SPCS2 CLDN14 GPX8 SULT1B1
PRXL2A SGF29 MINDY2 GALNT17 OR5D3 LRIF1 PI3 CAPZA2 P2RY12 HMHB1 BTNL2 MANSC1 TFAP2D SCGB2A2 OR10G9 DNAH11 CLCN3 HYDIN B3GALT5 FMN2 NNT ATG12 EPC2 CASP4 KITLG
IMMT DEFB103B PIGB CPED1 RTCA PCDHB13 ENY2 MYOT OR10X1 SF3B5 HOXC12 MACROH2A1 GUCA1ANB-GUCA1A GOLGA8Q NAT9 CHMP6 FUT2 GFRAL GFM2 CDCA7 NSA2 APBB1IP ITM2B TSPAN33 CELA2B
SLITRK5 AGPAT5 OR2AE1 DHRS2 ZNF879 ADH6 OR5V1 ZNF235 OR5F1 UQCRHL KCNJ2 MS4A4E PDE6H EDA ARID2 ING4 FBXW10 PCDHGC4 TRIM49C ZSCAN30 RPS8 SELENOK H3-3A GARIN4 SPATA31F1
UPK1B TRIML1 IL18RAP PLAC8L1 GRID2IP SREK1 CHST12 RRM1 ITGB5 SAMD9 CAPZA1 TRIM50 MTIF2 CNKSR2 RB1 SERPINB11 SYNM ZNF3 ALPK3 TFAP2B MIA3 SPATS2L ACSM5 PLOD1 ARMCX5
UBB OR5AK2 APOL6 EIF3CL GPRC5C GNB2 KRTAP9-3 DCAF15 NLRP5 MAP4K4 EFR3A CYP4B1 DZIP3 ST8SIA5 NCK2 BRPF3 UGCG PTCHD4 RNF6 HAS2 ROBO2 TRIM74 MFAP5 C1GALT1C1 ASB12
XCL2 SPICE1 THRAP3 LIX1L PCDHB7 TMTC3 ZNF18 ZACN PSMA6 LRFN3 TNFSF13B AXDND1 PRKCI CABYR SLC35A1 SPATA21 SLC25A4 USP40 OR9G4 FKBP6 NFIA MACROH2A2 H2BC5 PLAAT4 TLCD3B
NOPCHAP1 TRMT9B TAFA4 POU2AF2 PRRT1B CIMIP4 PGCKA1 NYX CFAP126 CSDC2 INPP1 ARL9 CHRNA9 CRISPLD1 CCDC179 PCDHGA4 AAR2 NOX4 ABT1 KLRB1 CORO7-PAM16 KRTAP5-10 DTWD2 OR4D10 OR4D11
ECM2 ANKRD36 ALOX15B EXOSC3 CHRM5 AKR1A1 DAZAP2 GSTO1 LARP1B DNAJB1 HOXD11 CD37 IDNK KRTAP4-8 HACD3 NDUFB5 ANKRD49 CYP4A22 P4HTM ADCYAP1 IFT80 OR51T1 MUC20 OR52B4 LY6G6F
KRTAP4-11 ARHGEF10 MRPL54 KRT28 NCF2 OR2B6 DIS3L GMEB2 IFT22 KRTAP22-1 DTX4 DTX2 NUP205 HADH MRPS33 F8 MYL10 CXCL10 CRYBG1 CYRIA GARIN1A NPIPB12 NICOL1 CT47C1 KRABD5

Link: https://ncbi.nlm.nih.gov/gene/30062
